Organism: Rattus norvegicus
Source: Gene Ontology annotations
Aspect: biological process
Evidence codes: IDA direct assay; IEA electronic annotation; IMP mutant phenotype; ISO sequence orthology

Genes annotated directly (8):
- Agt (angiotensinogen): involved in, IDA PMID:21076237
- Cacna1g (calcium voltage-gated channel subunit alpha1 G): involved in, IMP PMID:18759855
- Cd38 (CD38 molecule): involved in, IMP PMID:21431168
- Edn1 (endothelin 1): involved in, IDA PMID:7586220; IEA; ISO
- Edn2 (endothelin 2): involved in, ISO
- Ednra (endothelin receptor type A): involved in, ISO
- Htr2a (5-hydroxytryptamine receptor 2A): involved in, IMP PMID:14752059
- Smpd3 (sphingomyelin phosphodiesterase 3): involved in, IMP PMID:19088082

Genes annotated directly: acts upstream of or within, ISO (5):
Bbs2, Fam3a, Grip2, Mkks, Scnn1b

Shown not to apply (1):
- Edn3 (endothelin 3): involved in, ISO

GO term: artery smooth muscle contraction
A process in which force is generated within smooth muscle tissue, resulting in a change in muscle geometry. This process occurs in the artery. Force generation involves a chemo-mechanical energy conversion step that is carried out by the actin/myosin complex activity, which generates force through ATP hydrolysis. The artery is a vessel carrying blood away from the heart.
Identifier: GO:0014824
Parent terms: is a tonic smooth muscle contraction; is a vascular associated smooth muscle contraction
